GO term: sedoheptulose-bisphosphatase activity
Species: Candida albicans SC5314
Database: Gene Ontology annotations
Description: Catalysis of the reaction: sedoheptulose 1,7-bisphosphate + H2O = sedoheptulose 7-phosphate + phosphate.
Identifier: GO:0050278
Parent terms: is a phosphatase activity
Aspect: molecular function
Evidence codes: IBA biological aspect of ancestor

Genes annotated directly (2):
- CAALFM_C207420WA (sedoheptulose-bisphosphatase): enables, IBA
- CAALFM_C207790CA (uncharacterized protein): enables, IBA
